Organism: Xenopus laevis
Source: Gene Ontology annotations
Aspect: molecular function
Evidence codes: ISS sequence or structural similarity

Genes annotated directly (1):
- hmces.L (5-hydroxymethylcytosine binding, ES cell specific L homeolog): enables, ISS

GO term: protein-DNA covalent cross-linking activity
Catalysis of the cross-link between a protein and a DNA abasic site, forming a thiazolidine linkage between a DNA ring-opened abasic site and the alpha-amino and sulfhydryl substituents of cysteine residue of the protein.
Identifier: GO:0160129
Parent terms: is a lyase activity
